# Netherton syndrome

Organism: Homo sapiens
Source: Alliance of Genome Resources disease annotations
Evidence codes: IAGP association of genotype and phenotype; IEA electronic annotation; IEP expression pattern

A skin disease that is characterized by chronic skin inflammation, trichorrhexis invaginata, atopic dermatitis and has material basis in mutations in the SPINK5 gene resulting in reduced capacity to inhibit serine proteases expressed in the skin.

Associated genes (2):
- GBA1 (glucosylceramidase beta 1): marker, IEP PMID:16601670
- SPINK5 (serine peptidase inhibitor Kazal type 5): marker, IEP PMID:19683336 | implicated via orthology, IEA based on Spink5 (Mmu) | implicated, IAGP

Identifier: DOID:0050474
Synonyms: Comel-Netherton syndrome; ichthyosiform erythroderma with hypotrichosis and hyper-IgE; ICHTHYOSIS LINEARIS CIRCUMFLEXA; NETH; Netherton disease; NS
Parent terms: is a autosomal recessive congenital ichthyosis; is a syndrome; is a Multiple Abnormalities
